GO term: histone H3K4 monomethyltransferase activity
Species: Bos taurus
Database: Gene Ontology annotations
Description: Catalysis of the reaction: L-lysyl4-[histone H3] + S-adenosyl-L-methionine = H+ + N6-methyl-L-lysyl4-[histone H3] + S-adenosyl-L-homocysteine. This reaction is the addition of a single methyl group to the unmethylated lysine residue at position 4 of histone H3, producing histone H3K4me.
Identifier: GO:0140945
Synonyms: histone H3K4 monomethylase activity; histone lysine N-monomethyltransferase activity (H3-K4 specific)
Parent terms: is a histone H3K4 methyltransferase activity
Aspect: molecular function
Evidence codes: IEA electronic annotation

Genes annotated directly: enables, IEA (8):
KMT2D KMT2B SETD4 KMT2A SETD1B SETD1A KMT2C SETD7
